# negative regulation of DNA binding

Organism: Rattus norvegicus
Source: Gene Ontology annotations
Aspect: biological process
Evidence codes: ISS sequence or structural similarity

Any process that stops or reduces the frequency, rate or extent of DNA binding. DNA binding is any process in which a gene product interacts selectively with DNA (deoxyribonucleic acid).

Genes annotated directly (3):
- E2f1 (E2F transcription factor 1): involved in, ISS
- Smo (smoothened, frizzled class receptor): involved in, ISS
- Hmga2 (high mobility group AT-hook 2): involved in, ISS

Further genes annotated to more specific terms (1):
Sox11

Identifier: GO:0043392
Synonyms: down regulation of DNA binding; down-regulation of DNA binding; downregulation of DNA binding
Parent terms: is a negative regulation of binding; is a regulation of DNA binding
Child terms with annotated genes: negative regulation of transcription regulatory region DNA binding (1)
